Structure: spinal cord lamina
Species: Mus musculus
Database: Alliance of Genome Resources curated wild-type expression
Identifier: EMAPA:36781
Parent terms: part of spinal cord dorsal horn
Aspect: anatomical structure

Genes expressed here (15):
- Calca (calcitonin/calcitonin-related polypeptide, alpha): (TS28, immunohistochemistry) PMID:26403381; (TS24, immunohistochemistry) PMID:26403381; 2 more
- Gpr155 (G protein-coupled receptor 155): (TS28, RNA in situ) PMID:20537985
- Grik1 (glutamate receptor, ionotropic, kainate 1): (TS28, RNA in situ) PMID:23076118
- Grik2 (glutamate receptor, ionotropic, kainate 2 (beta 2)): (TS28, RNA in situ) PMID:23076118; (TS27, RNA in situ) PMID:23076118
- Grik3 (glutamate receptor, ionotropic, kainate 3): (TS28, RNA in situ) PMID:23076118; (TS27, RNA in situ) PMID:23076118
- Grik5 (glutamate receptor, ionotropic, kainate 5 (gamma 2)): (TS28, RNA in situ) PMID:23076118
- Ntm (neurotrimin): (TS27, RNA in situ) PMID:34599206
- Pirt (phosphoinositide-interacting regulator of transient receptor potential channels): (TS28, knock-in reporter) PMID:18455988
- Prkcg (protein kinase C, gamma): (TS28, immunohistochemistry) PMID:24027274
- Rimkla (ribosomal modification protein rimK-like family member A): (TS28, RNA in situ) PMID:21454531
- Slc17a7 (solute carrier family 17 (sodium-dependent inorganic phosphate cotransporter), member 7): (TS28, immunohistochemistry) PMID:24027274
- Sst (somatostatin): (TS28, RNA in situ) PMID:24027274
- Tac1 (tachykinin 1): (TS28, RNA in situ) PMID:24027274
- Tacr1 (tachykinin receptor 1): (TS28, knock-in reporter) PMID:34730998
- Tlx3 (T cell leukemia, homeobox 3): (TS28, immunohistochemistry) PMID:24027274
